Iloprost
Homo sapiens, Enrichr library MAGMA Drugs and Diseases

Set type: genes mapped to variants associated with a trait
Resource: https://github.com/nybell/drugsets/tree/main/DATA/GENESETS

Genes (9):
- PTGER4 (prostaglandin E receptor 4)
- PTGER2 (prostaglandin E receptor 2)
- PPARA (peroxisome proliferator activated receptor alpha)
- PTGER3 (prostaglandin E receptor 3)
- PTGER1 (prostaglandin E receptor 1)
- PTGFR (prostaglandin F receptor)
- TBXA2R (thromboxane A2 receptor)
- PTGDR (prostaglandin D2 receptor)
- PTGIR (prostaglandin I2 receptor)
